# cobalt oxide

Organism: Homo sapiens
Source: Harmonizome dataset CTD Gene-Chemical Interactions
Set type: chemical
Association: gene-chemical associations by manual literature curation
Measurement: association by literature curation

Genes (7):
- BCL2 (BCL2 apoptosis regulator)
- CASP3 (caspase 3)
- CASP8 (caspase 8)
- CCL2 (C-C motif chemokine ligand 2)
- CXCL8 (C-X-C motif chemokine ligand 8)
- IL10 (interleukin 10)
- TNF (tumor necrosis factor)

Link: http://ctdbase.org/detail.go?type=chem&acc=C060728
